Cell type: Latestaged follicle cells, Ovary
Species: Drosophila melanogaster
Database: singleCellBase
Papers: A single-cell atlas of adult Drosophila ovary identifies transcriptional programs and somatic cell lineage regulating oogenesis
Tissue: Ovary

Markers, PMID 32339165 (4):
Glut4EF, Ance, Ilp8, Diap1
